Organism: Homo sapiens
Source: Harmonizome dataset Pathway Commons Protein-Protein Interactions
Set type: interacting protein
Association: protein-protein associations from low-throughput or high-throughput protein-protein interaction data
Measurement: association by data aggregation

Genes (251):
NBR1, KEAP1, CFL1, SEPTIN9, MYH9, CUL3, STXBP5, DYNC1H1, RAN, ATP1A1, PKM, XPO1, ARF4, LRRC59, AP1B1, KRAS, SPTBN1, CYTH2, OSBPL8, HADHB, ESYT1, DNM2, PFKL, CTNND1, SLC25A5,
CTNNB1, TMEM33, ARF6, CSE1L, TAGLN2, SEPTIN11, PLEK2, HSDL2, MARCKSL1, LRPPRC, EHD1, PDZD8, DYNC1LI2, SGPL1, CDC37, TMEM109, HSD17B4, SARS2, COX11, RAC2, RABL6, RHEB, GAPDH, ITGA6, RPN1,
ACP1, NEFM, PPP1CA, GTF3C1, HLA-B, PTPN9, PLLP, DRG1, MICU1, NSF, PITPNB, PTGES2, DIP2B, ARCN1, FNTA, RRAS, ADD3, TSPAN8, SRPK1, NDUFS2, POTEE, CHMP2A, GLG1, ARHGAP1, PHLDB1,
HADHA, PLS1, FANCI, AP2B1, EPPK1, TMOD3, NTPCR, VTA1, LGALS3, ITGB1, PLEC, GTF3C3, SRP9, ACTB, CYTH1, ALDH1B1, TPM3, STK3, LLGL1, CNOT9, TPD52, SQSTM1, CHMP4B, EHD4, TBC1D4,
KRT73, DSTN, DYNC1I2, TMX1, CHEK1, INA, XPO7, ITGB4, RAD54L2, KRT4, SRP72, NDUFA5, AGPS, CRNN, LBR, RANBP1, SLC25A1, EMILIN3, PIGS, TFRC, TRIM28, CEP78, HLA-A, B3GAT3, ACSL5,
PFKP, AIP, TTC39B, NSDHL, ACADVL, BZW2, TWNK, SRP54, MAPK1, VPS51, STARD10, VSNL1, BLOC1S5, HACD3, NIPSNAP2, CAPZA1, SFXN1, CNN2, NIPSNAP1, TMEM160, ECPAS, SAR1A, EPB41L2, MRPS9, PARS2,
MARK2, RAB11A, SNX5, ABHD10, LGALS4, SLC25A24, ADD1, DUSP23, SEC22B, CLPB, ADAP1, SSRP1, ANXA1, CAPZB, ARF3, LDHA, PHB1, CDC45, KPNB1, PGAM1, MYH14, ENPP1, DTYMK, ASPH, MYO18A,
SQOR, VIM, NAA15, FASN, SEPTIN7, SCP2, STK4, CYFIP1, CLTC, RPN2, ETHE1, G3BP1, NUDT4, EPCAM, SPTAN1, FAR2, ARL1, COPB1, IQGAP1, TCEAL2, SCCPDH, COPB2, REPS1, MX1, TMLHE,
LLGL2, MRPL38, G6PD, PKN2, MICU2, TLN1, TRMT61B, CDK1, SAV1, ACBD5, UBE2N, PDS5A, ZC3H15, SARNP, LAGE3, AHNAK, COPA, YME1L1, NACA, GPC4, GNPAT, CYTH3, CPT1A, TMOD2, SEPTIN2,
DIAPH1, PHGDH, FDFT1, AP3S1, PRKCI, KIF5B, ARF5, ARHGAP8, NSUN4, SNAPIN, ACSL3, AKT1, TPD52L2, CLIC1, UCK2, RALB, SLC25A3, RAB6A, MYO1E, GCN1, CDH1, CD9, BZW1, ERAP1, RALA,
EPDR1

Set: HLA-H
major histocompatibility complex, class I, H (pseudogene). This major histocompatibility complex gene represents a transcribed pseudogene, possibly derived from HLA-A. This gene displays extensive variation. [provided by RefSeq, May 2010] (NCBI Entrez Gene Database, 3136)
Link: http://www.ncbi.nlm.nih.gov/gene/3136
